# PAX6 (paired box 6)

Organism: Homo sapiens
Source: ChEA3 tissue library, lymphatic
Content: genes co-expressed with the factor in samples of this tissue

Co-expressed genes (300):
NRBF2P5, TMEM121B, RP11-389C8.1, TMEM215, SLC17A7, MAP2, CNTN2, NKAIN2, ELOVL2, PCDHB12, PKMP1, SPATA2P1, CAVIN4, DPY19L2P1, GTF2IP11, RPL7P11, MAEL, RP11-64D22.1, PCSK2, ZNF433, DPP10, RP11-203I2.2, C3orf62, AC016549.1, SPHAR,
TTL, KIRREL2, AQP4, HEPACAM2, KCNQ3, COL22A1, LSMEM2, MSH4, IGSF11, DPYSL5, BEST2, TFAP2B, RPH3A, SERINC4, PHB1P5, LINC03042, STXBP1, FAM135B, MSI1, RP11-301G23.1, CELF3, RAX, SLC47A2, MYT1L, TEKT2,
PBOV1, GNB1L, PCNPP5, RP11-65E22.2, HTR1F, EML5, SLC15A1, SEZ6L, CNPY1, CEP170P1, CTD-3105H18.14, SKA2P1, KCNMB3P1, CDK5R2, ZMAT4, RP11-249L21.4, TCP10L3, XPOTP1, ACTL6B, GRM8, CICP9, POLR3DP1, DLX4, SGO1P1, RP11-369K16.1,
SHC1P1, AC092568.1, RP11-666O2.4, MYO15A, HMGB1P46, SHISAL2B, RP11-311D14.1, ZNF859P, LRTM2, CCNB3P1, GRXCR1, YWHAZP4, CELSR2, L1TD1, POU4F2, ATOH1, USH2A, OR4C13, ASIC4, ADAM24P, RP11-25J3.2, AL357140.1, SAGE2P, BCRP7, ESRRG,
REXO1L6P, RBFOX1, SPMAP2, OR4D9, SSX9P, AP000361.2, OR7C1, INSM1, RP11-272P10.3, POU1F1, RP11-321E2.9, YPEL5P3, LUZP4, AKIRIN1P1, VN1R69P, SOD2P1, ELAVL3, CTC-441N14.4, OSBPL9P2, CUL4AP1, RP11-551G24.3, C2orf69P3, AL356806.3, CCER2, FAM166AP2,
CTC-575C13.4, RP11-321E2.8, SLITRK1, KCNJ18, RP11-447H19.2, UNCX, AC136352.2, RP11-321E2.7, RP11-713C19.2, DYNLL1P1, NEUROD4, WDR88, RP3-481A17.1, RP6-159A1.2, SOX1, CRIPTOP2, DNAJB3P, VTI1BP4, UBE2V1P11, AK4P6, MTND1P35, MTND5P8, SALL3, RP4-792G4.3, CLK2P1,
PKIB, EZH2P1, AC104131.1, RP1-136J15.5, AC004022.8, GAPDHP24, CNTNAP5, SLC8A2, MTCO3P43, SNRPD2P1, KCND2, SLC31A1P1, RPS3AP34, CBLL2, RP11-568G20.2, PDIA2, C18orf63, PSAPL1, CYP2D8P, CNNM1, RP5-837M10.1, MTCO1P21, RP1-203P18.1, RAC1P4, KCTD9P3,
PTTG3P, CEACAMP11, ADAM11, THAP12P1, RP11-560B16.5, RPL18AP15, TTLL8, FAM90A17, KIF1A, PAICSP4, ZNF536, IRX2, RPS3AP39, CADPS, RP11-234A1.1, KRT18P20, MTND3P22, RP11-552O4.2, NT5DC3, ZNF479, DUX4L32, AC009948.7, ACAN, LRRC10, BRAFP1,
RP11-20I20.1, PCDH8, RCOR2, FDPSP2, BARHL1, KCNH6, DPPA4, SINHCAFP2, SLC13A1, PCDHB18P, CHCHD2P6, KLHL10, NACA2, RP11-404F10.6, CEP126, AC079753.4, CFAP61, RP11-656G20.1, RP1-4G17.5, ELAVL4, HNRNPH1P3, RP11-529F4.1, AMER2, REPS1, ATP2B3,
RP11-211A18.2, AC005477.1, PANX3, TPI1P1, ELOA3BP, ZIM2, ZNF676, AC016734.2, RPS2P48, PTPRQ, UNC79, ISL1, BCO1, ZNF214, SPATA46, RGS8, ATP1B1P1, RP1-99E18.2, RP13-492C18.2, AC021106.1, RP4-614C10.1, RP11-240E2.2, CAMSAP1, PCLO, YWHAEP5,
RP13-638C3.6, NANOGP1, CCDC187, STK32A, EIF4BP2, HMGB1P11, CEACAMP10, AQP10, RP11-697H10.1, TMEM25, TMEM253, PRDX1P1, DACH1, SEMA3E, KCNQ2, MC2R, CHST9, LDHAL6FP, RP11-160C18.2, HUS1, PSG6, KRT36, HNRNPCP6, VWC2, SSXP10,
FBXO28, MYEF2, CA4, DBF4P1, MTATP6P26, AHCYP4, SYT8, RP1-179P9.3, CD164L2, ACRV1, SLC9A7P1, CRHR2, IGFBPL1, TAC3, USH1G, NHLH1, RP11-101E3.5, RP11-79L9.2, CYCSP48, RP11-486B10.4, LMOD2, FCN2, HMGN2P3, SHC3, CDIN1
